nephrotic syndrome type 17
Drosophila melanogaster, Alliance of Genome Resources disease annotations

A familial nephrotic syndrome that has material basis in by homozygous or compound heterozygous mutation in the NUP85 gene on chromosome 17q25.

Identifier: DOID:0080392
Synonyms: NPHS17; NUP85-RELATED CONDITION
Parent terms: is a autosomal recessive disease; is a familial nephrotic syndrome
Evidence codes: IEA electronic annotation

Associated genes (1):
- Nup75 (Nucleoporin 75kD): implicated via orthology, IEA based on NUP85 (Hsa)
